Organism: Gallus gallus
Source: Gene Ontology annotations
Aspect: biological process
Evidence codes: IBA biological aspect of ancestor; IEA electronic annotation

Genes annotated directly (1):
- FDPS (farnesyl diphosphate synthase): involved in, IBA; IEA

GO term: trans, trans-farnesyl diphosphate biosynthetic process
The chemical reactions and pathways resulting in the formation of 2-trans,6-trans-farnesyl diphosphate from prenyl diphosphate.
Identifier: GO:0045337
Synonyms: farnesyl diphosphate anabolism; farnesyl diphosphate biosynthesis; farnesyl diphosphate formation; farnesyl diphosphate synthesis
Parent terms: is a phospholipid biosynthetic process; is a terpenoid biosynthetic process; is a farnesyl diphosphate metabolic process; is a dimethylallyl diphosphate metabolic process
